L-Dihydroorotic acid
Homo sapiens, DSigDB

Evidence: text mining of abstracts

Genes named with it (1):
- DHODH (dihydroorotate dehydrogenase (quinone)): PMID 21301083, 19932077, 24189582, 22580100, 22580100
